# small molecule binding

Organism: Drosophila melanogaster
Source: Gene Ontology annotations
Aspect: molecular function
Further genes annotated only to more specific terms: 2267
Evidence codes: IEA electronic annotation

Binding to a small molecule, any low molecular weight, monomeric, non-encoded molecule.

Genes annotated directly (2):
- EcR (Ecdysone receptor): enables, IEA
- CG44014 (uncharacterized protein): enables, IEA

Identifier: GO:0036094
Parent terms: is a binding
Child terms with annotated genes: acyl binding (1); selenium binding (1); oxygen binding (4); vitamin binding (73); ion binding (2150); organic acid binding (40); alcohol binding (19); monosaccharide binding (52); quinone binding (9); quaternary ammonium group binding (10); metal cluster binding (51); carbon monoxide binding (1); nitric oxide binding (1); heterocyclic compound binding (1058)
